GO term: viral transcription
Species: Mus musculus
Database: Gene Ontology annotations
Description: The process by which a viral genome, or part of a viral genome, is transcribed within the host cell.
Identifier: GO:0019083
Parent terms: is a viral process; part of viral gene expression
Child terms with annotated genes: early viral transcription (2); late viral transcription (3); DNA-templated viral transcription (1)
Aspect: biological process
Evidence codes: IEA electronic annotation; ISS sequence or structural similarity

Genes annotated directly (1):
- Gtf2b (general transcription factor IIB): involved in, ISS; IEA

Further genes annotated to more specific terms (4):
Mon1b, Dhx9, Usf1, Ccnt2
